Organism: Macaca mulatta
Source: Gene Ontology annotations
Aspect: biological process
Evidence codes: IBA biological aspect of ancestor; IEA electronic annotation

Genes annotated directly (3):
- ATP13A2 (ATPase cation transporting 13A2): involved in, IEA; IBA
- RUBCNL (rubicon like autophagy enhancer): involved in, IEA; IBA
- YKT6 (YKT6 v-SNARE homolog): involved in, IBA

Genes annotated directly: involved in, IEA (14):
- C9orf72 (C9orf72-SMCR8 complex subunit)
- CLN3 (CLN3 lysosomal/endosomal transmembrane protein, battenin)
- PIP4K2A (phosphatidylinositol-5-phosphate 4-kinase type 2 alpha)
- PIP4K2B (phosphatidylinositol-5-phosphate 4-kinase type 2 beta)
- PLEKHM1 (pleckstrin homology and RUN domain containing M1)
- RAB2A (RAB2A, member RAS oncogene family)
- RAB39A (RAB39A, member RAS oncogene family)
- STX17 (syntaxin 17)
- TOM1 (target of myb1 membrane trafficking protein)
- VPS16 (VPS16 core subunit of CORVET and HOPS complexes)
- VPS18 (VPS18 core subunit of CORVET and HOPS complexes)
- VPS33A (VPS33A core subunit of CORVET and HOPS complexes)
- VPS39 (VPS39 subunit of HOPS complex)
- VPS41 (VPS41 subunit of HOPS complex)

GO term: autophagosome-lysosome fusion
The process in which autophagosomes, double-membraned vesicles containing cytoplasmic material, fuse with a vacuole (yeast) or lysosome (e.g. mammals and insects). In the case of yeast, inner membrane-bounded structures (autophagic bodies) appear in the vacuole. Fusion provides an acidic environment and digestive function to the interior of the autophagosome.
Identifier: GO:0061909
Synonyms: autophagosome-vacuole fusion
Parent terms: is a vesicle fusion; part of macroautophagy
